Organism: Canis lupus familiaris
Source: Gene Ontology annotations
Aspect: cellular component
Evidence codes: IBA biological aspect of ancestor; IEA electronic annotation; ISS sequence or structural similarity

Genes annotated directly (5):
- RAB13 (RAB13, member RAS oncogene family): located in, ISS
- RAB4B (RAB4B, member RAS oncogene family): is active in, IBA | located in, IEA
- RAB14 (RAB14, member RAS oncogene family): is active in, IBA
- RAB10 (RAB10, member RAS oncogene family): located in, IEA; ISS
- SLC2A4 (solute carrier family 2 member 4): located in, ISS

GO term: insulin-responsive compartment
A small membrane-bounded vesicle that releases its contents by exocytosis in response to insulin stimulation; the contents are enriched in GLUT4, IRAP and VAMP2.
Identifier: GO:0032593
Synonyms: GLUT4 storage compartment
Parent terms: is a secretory granule
